# HYMECROMONE

Organism: Homo sapiens
Source: DGIdb

Targets (5):
- AR (androgen receptor): DTC
- CYP1A2 (cytochrome P450 family 1 subfamily A member 2): DTC
- HSD17B10 (hydroxysteroid 17-beta dehydrogenase 10): DTC
- HSPB1 (heat shock protein family B (small) member 1): DTC
- PPARD (peroxisome proliferator activated receptor delta): DTC
